microRNA set: Glioblastoma
Species: Mus musculus
Database: miEAA, MNDR precursor

microRNAs (2):
mmu-mir-134, mmu-mir-221
